Relations of Homo sapiens SLC6A12 in MSigDB transcription factor motif sets, through Pathway Commons

SLC6A12 has its expression controlled by GCM1; HIF1A; HMGA1; JUN; MAZ; PAX3; REL; RELA.